Organism: Schizosaccharomyces pombe
Source: Gene Ontology annotations
Aspect: cellular component
Evidence codes: IEA electronic annotation

Genes annotated directly (1):
- mrpl4: located in, IEA

Further genes annotated to more specific terms (78):
mrpl8, img1, SPOM_SPCC777.17C, mrp4, tam9, mrps9, rsm19, mrpl3, mrps17, mrps16, rsm10, mrp11, aco2, mrp21, mrpl32, mrpl44, rsm18, mrpl6, mrpl35, cox24, mrp7, mrpl7, mrpl51, rtc6, rsm23,
mrp17, mrpl22, SPOM_SPBC16A3.14, mhr1, mrpl37, mrpl23, var1, mrpl1, mrpl39, mrpl20, mrpl27, new15, mrpl24, rsm7, mrp10, rsm25, mrpl25, mrp51, img2, mrp20, rsm27, mrpl31, mrps26, mrp2, mrpl38,
yml6, mrpl15, rml2, mrps28, mrps12, bot1, mrpl10, mrps18, mug178, mrx14, mrpl16, mrp49, mrpl12, mrpl40, mrpl19, fyv4, nam9, SPOM_SPBC3H7.04, mrpl17, mrps8, mrpl9, mrp5, rsm24, sws2, mrpl33,
mrpl50, mrpl28, snr1

GO term: mitochondrial ribosome
A ribosome found in the mitochondrion of a eukaryotic cell; contains a characteristic set of proteins distinct from those of cytosolic ribosomes.
Identifier: GO:0005761
Parent terms: is a organellar ribosome; part of mitochondrial matrix
Child terms with annotated genes: mitochondrial large ribosomal subunit (46); mitochondrial small ribosomal subunit (33)
